Hm syndrome
Homo sapiens, Enrichr library Rare Diseases GeneRIF ARCHS4 Predictions

Set type: genes associated with a disease
Resource: https://www.ncbi.nlm.nih.gov/gene/about-generif

Genes (200):
TOLLIP, ABR, APP, CNTNAP1, TMEM127, CRIM1, WDFY3, MPRIP, TPCN1, TRIM8, H6PD, GNB1, RIPOR1, MAP7D1, BOK, CAMTA2, ARAP1, ZER1, MINK1, CTIF, LPAR1, MRAS, MYO9B, SLC12A4, RPS6KA2,
PNPLA6, ENG, ECE1, TRIO, NCS1, ASPNAT, TBC1D2B, ARL8A, MAPRE3, AHNAK, DENND5A, SEMA3G, SPTAN1, ZBTB47, SBNO2, MAP3K10, CAMKK2, SNPH, GNAI2, ARHGAP21, IDS, OGFRL1, TMBIM1, SKI, PXDC1,
TPPP, GAA, CHMP4B, NIBAN2, MTURN, LRP1, MAP1A, MGAT1, NOTCH2, MMP14, TFE3, MICAL2, ARHGEF25, AFF4, ITPK1, PRNP, ATN1, PPP2R5B, MACF1, MYO1C, DYNC1H1, TGOLN2, TECPR2, ACAP3, TNS3,
SH3BP5L, PIP5K1C, GABBR1, LASP1, PLEKHM2, NDST1, SASH1, LYNX1, MVP, CD81, CLSTN3, CADM3, OPTN, ADD1, RALGDS, NUCB1, PPP3R1, ARHGEF2, TMEM63B, BMPR2, PNPLA2, PPARD, IQSEC1, SPTBN1, THRA,
AGAP3, PDXK, PPP1R9B, BCL2L2, SCARB2, TEF, TACC1, INF2, DNAJC5, ZBTB4, NACC2, CIC, TAOK2, FOSL2, WNK1, PLXNB2, LAMP1, ARHGAP35, GDI1, TOM1L2, DLG4, PLXND1, DNAJB2, SGSM2, IL13RA1,
MAPK8IP3, ARHGEF17, GRINA, PPP1R12C, JCAD, WBP2, VPS13D, SBF1, SPSB1, CALCOCO1, SH3PXD2A, GSN, SFXN3, SCAF1, MYH9, PICALM, SPRYD3, NCOR2, CDC42BPB, ARHGAP31, GABARAPL1, FAM168A, LAMB2, GNS, EHD2,
AK5, TIMP2, ZC3H7B, TGFBR2, PSAP, ARHGEF11, RTN4, RUSC2, ACSL1, KIFC2, MAP4, ZSWIM8, TLN1, IL6ST, IGF2R, NISCH, RRAS, AC255361.1, ATXN7L3, RAB11FIP5, WDTC1, KIAA0513, EPB41L1, CDC50A, PFKFB3,
SORBS3, NCDN, CLIP2, BLTP1, LRP10, RXRA, HIVEP2, TNS1, PRKACA, DOCK9, DKK3, GAS7, ABCA2, SIRPA, PKD1, EPB41L3, TMEM184B, PHLDB1, RAB5B, ZCCHC24, TNS2, DAB2IP, DOCK4, ATP2B4, HECTD4
